GO term: negative regulation of mRNA modification
Species: Gallus gallus
Database: Gene Ontology annotations
Description: Any process that decreases the rate, frequency, or extent of the covalent alteration of one or more nucleotides within an mRNA molecule to produce an mRNA molecule with a sequence that differs from that coded genetically.
Identifier: GO:0090367
Parent terms: is a regulation of mRNA modification; is a negative regulation of mRNA metabolic process
Regulates: negatively regulates mRNA modification
Aspect: biological process
Evidence codes: IEA electronic annotation

Genes annotated directly (1):
- ADARB2 (adenosine deaminase, RNA specific B2 (inactive)): involved in, IEA
